Organism: Homo sapiens
Source: Harmonizome dataset HMDB Metabolites of Enzymes
Set type: metabolite
Association: protein-metabolite associations by manual literature curation
Measurement: association by literature curation

Genes (6):
UGT2B4, UGT2B7, UGT1A6, UGT1A4, UGT1A1, UGT1A9

Gene set: Pectin
Any mixture of complex, colloidal, macromolecular plant galacturonans containing a large proportion of D-galactopyranosyluronic acid residues in alpha-(1->4) linkage, the carboxy groups of which may be esterified to varying degrees by methyl groups or be partially or completely converted into salts. The structure shown is that of the parent polygalacturonan. (Chemical Entities of Biological Interest Ontology, CHEBI_17309)
Link: http://www.hmdb.ca/metabolites/HMDB03402
